Gene list: chromosome aberrations; chromosome abnormality; craniosynostoses; craniosynostosis; genetic diseases, inborn
Species: Homo sapiens
Database: Harmonizome dataset GAD Gene-Disease Associations
Description: disease cluster belonging to disease group unknown (Genetic Association Database)
Set type: disease
Association: gene-disease associations curated from genetic association studies
Measurement: genetic association by data aggregation from genome-wide association and other genetic association studies

Genes (7):
- EFNA4 (ephrin A4)
- EFNB1 (ephrin B1)
- FAM20C (FAM20C golgi associated secretory pathway kinase)
- FGFR1 (fibroblast growth factor receptor 1)
- FGFR3 (fibroblast growth factor receptor 3)
- LMX1B (LIM homeobox transcription factor 1 beta)
- TWIST1 (twist family bHLH transcription factor 1)
